# NCO2

Organism: Homo sapiens
Source: Harmonizome dataset CCLE Cell Line Gene Expression Profiles
Set type: cell line
Association: gene-cell line associations by differential expression of gene across cell lines
Measurement: gene expression by microarray

cell line derived from haematopoietic_and_lymphoid_tissue (Cancer Cell Line Encyclopedia)

High expression (608):
RHAG, HPSE2, LMNTD1, CTNNA3, CRISP3, FAM78A, ZKSCAN3, LYL1, GBGT1, SURF6, RLN3, ZNF227, CNRIP1, NUP43, MINPP1, ZSCAN32, SLC16A10, POLR1H, PLVAP, TENT5D, UBR3, SGMS1, LRRC34, ZNF700, KLF1,
RFESD, UBXN8, NUP54, APOE, EXOC6, NT5DC1, KCNQ5, IRX1, ZNF274, PIM1, CCDC54, CRISP2, WDR64, IL40, EPX, CCDC61, LYVE1, STXBP5, MS4A2, PSMG1, RMND1, ZNF254, ZAR1, VPS26C, ANKRD55,
KIAA1586, RNF138, REXO4, GART, MCM9, ZUP1, TRMT11, SAMSN1, PHF3, PRNT, ORC3, MORC3, SLC25A21, KCNH2, WTAP, TBPL1, ZNF256, RPL28, HIRA, PRDM10, EPOR, CBS, ISYNA1, AFG1L, ICAM4,
ZNF816, MATN1, EEF1A1, ODF1, ZKSCAN4, TTTY12, PRG2, PRKN, SIGLEC6, HAPLN4, PNMT, ACP3, ASH2L, IBTK, CRYBA4, ANKHD1, HYMAI, SNX5, LARS1, QPCTL, PLAGL1, SNX3, MTO1, MTFR2, NEO1,
SLC16A9, NUP160, HDHD2, CCDC62, ZNF266, ZNF529, CFAP161, TVP23A, SPTA1, RPL15, BCKDHB, ADAT2, SENP6, CEP57, ATP7B, CYP4A11, NARS1, LOC285889, PNISR, ZBTB34, TUBE1, ATP6V0A2, HSPA12B, ZNF112, ZNF600,
APOC1, ZNF675, TET1, DMXL1, OR2C3, PCM1, FOXH1, USP24, CBFA2T3, MYO16, DNAH8, P2RY14, TFR2, COL23A1, GLUD2, ZNF234, ZNF473, RPF2, ADAM32, HBD, HPGD, ZRANB3, ANGPTL6, USP15, OR5L2,
ZSCAN9, APOL4, ZSCAN12, TFRC, IL5RA, TMEM161A, SPATC1L, GTPBP8, LOC645188, LDB1, CCNC, CCDC82, SLC10A4, CDT1, DOCK11, CSNK1G2-AS1, TRBV7-3, FGF17, CNTNAP4, HAUS1, TMEM69, SSBP4, DIP2A, ZNF420, PRSS21,
ZNF285, VN1R5, SPIN4, SIGLEC10, GLOD5, ELP2, ZNF581, WDR5, ZNF765, FBXL4, NDUFAF4, ESCO1, DIMT1, GATD3, GRM3, PPP1R26, LMO2, LRRC18, LEPR, ROBO2, PKLR, ATF7IP2, EQTN, TMEM272, UBA2,
TTC17, UBE3D, TTC32, STAR, HIF3A, PPA1, PEX7, CD33, ADGRE2, EPS15L1, AFG2A, CDC40, ZNF200, FBXO46, POMT1, ZNF627, ADD2, MIB1, ABRAXAS1, PCMT1, LYRM7, ZDHHC19, SPATA31G1, CA8, PRKCB,
ZNF175, LOC401134, SLC6A19, LRRC25, MBTD1, DYM, MMS19, CRISP1, FARSA, PDCD2, C18ORF21, IL27RA, SNX14, HBG2, TXNL1, ZNF667, HIC2, LOC285819, EIF3M, PRIM2, GDPD1, FHL3, SMAP1, HBBP1, ALAS2,
NECAB1, MAP3K7, TBXA2R, NUDT19, LOC100130331, NUP214, CSPP1, RBM7, ZNF416, SOX21, PIK3C3, TRAPPC8, KRTAP9-4, PTGDR2, ANAPC4, GPR62, SEC24B, KEL, SDHAF4, LOC728485, AMHR2, CSMD3, SLC4A1, SLC40A1, CCNG1,
MYL4, GYPA, UBAC1, IL18RAP, ANK1, VASP, TEX15, ZNF235, RYBP, SNHG1, POU1F1, IQUB, EMID1, WT1-AS, ICAM5, ZNF8, MED22, FANCE, OR14J1, MAU2, GRAMD1A, CLRN1-AS1, SLC13A3, LOC100505774, ZNF280B,
ZNF75A, TEKT2, LOC100506530, ATP23, TRDC, VWDE, USP48, CRAMP1, RGS10, ZNF721, STAT5A, TRDN, PRKG1, SNORD114-3, HNRNPA1, ADCYAP1, SNTG1, STK26, ERICH1, ANKRD27, ZNF567, CST11, OR2C1, GPR85, ZNF571,
CCDC112, ASF1A, ZNF561, NFE2, GYPB, C6orf163, CA1, LCE2B, CIB3, BRD3, GHRHR, NPHS2, MRPS2, FIG4, ASIC4, ZNF835, MED13L, SCARNA17, EIF1B, GEMIN7, NSMAF, SIGLEC17P, TRAPPC2, MPP1, IL7,
METAP2, LDB2, QTMAN, UBR2, CDC5L, LOC100128554, PRRC2B, SHPRH, MLNR, ZNF564, BOLA3-DT, LCA5L, PLAG1, LMX1A, EGFL7, H1-6, CNKSR3, ZNF573, GYPE, GATA5, ZNF317, HHEX, ATP5F1A, GUF1, LINGO2,
GATA1, RSL24D1, CHD1, MS4A4A, C19orf48P, ZFTA, YDJC, MMUT, PTGER3, HBQ1, DDX43, BTRC, TMEM217, NXPE1, RCBTB2, AHSP, HBS1L, ZNF184, TRAV10, SLC27A2, NMD3, FBXL12, IL1RAPL2, BIN2, SKIC3,
PDZD8, DLK1, RAPGEF2, ZNF34, NUDT12, ZNF611, E2F3, CLNS1A, QRSL1, MYC, CENPQ, TREML2, HPGDS, EPB42, PPIL1, ELF4, BRWD3, ARHGAP15, ZNF333, DCP2, CD69, CCAR1, PCNT, CLCA1, CFAP210,
AGPAT4-IT1, CDAN1, SLC6A18, MTHFR, SPMAP1, MEG3, GRAMD4, SRSF11, KIAA1328, LOC100130964, SPMIP10, GFI1B, CCL23, SLC11A1, LIN28B, ZNF711, ZNF846, FAM216A, HBB, RPL10L, PPIP5K2, ANP32B, HERC1, ST3GAL2, CISH,
DCUN1D5, MTREX, DPY19L3, MED27, ELOVL5, ADGRL3, RIOK2, LTN1, FAM124B, FCER1A, BBS12, NIPSNAP3A, ZNF749, ZNF558, PABPC3, SWT1, U2AF1, CHEK1, OBP2B, SOS1, TRIM27, C9orf85, ZNF804B, ANKLE1, SELPLG,
SIGLEC5, HNRNPDL, ADAMTS14, FRA10AC1, PPT2, H1-4, HPS1, ZFP57, PDE4DIP, ZBTB16, ATAD1, MCPH1, LGALS13, LINC02912, C10orf88, USP45, N4BP2L1, RPUSD4, GPR158, CCDC25, TENT2, NHEJ1, BMP2K, KYAT3, IPO7,
FAM117A, SLC43A3, HNRNPUL2, DRC8, ZNF311, INTS12, LOC100507194, NOC3L, ARHGEF6, ADCY7, VAV1, FNTA, OARD1, ANGPT1, SEPHS2, CD84, SPZ1, NADK2, JUND, MBLAC2, DDX21, SOCS2, KIT, WDR59, PHIP,
TUBB1, TM6SF1, HDC, TCAP, ASB12, SVOPL, PIEZO2, COLGALT2, COL25A1, PGPEP1, PWP2, ZNF222, OR51B6, UBA52, TCAM1P, ASPG, NOB1, KRT2, MRE11, GP6, DDX50, ADPRM, FBL, GABRG2, SLC43A1,
RNGTT, POLR1C, CAVIN2, ARAP3, CELF2, HSF2, MOB3B, CPSF3, ZNF451, GAB3, GABRA4, RREB1, ACKR1, SCLT1, ZNF569, FRAT2, CECR3, KRTAP4-6, PABPC4L, MBD4, PPP2R2D, P2RY1, C20orf203, NTRK1, FAM24B,
TOP1MT, TMEM213, F9, C6orf62, AGPAT3, FHIT, ITGB2, PHF6, ABRAXAS2, COX15, LOC145845, APOC1P1, ITGAM, FXN, TNFRSF25, HEMGN, ZNF430, NPAT, TAF1B, ZNF263, SNX4, ZHX1, MS4A6A, TOMM70, INKA1,
KATNA1, TRANK1, KHSRP, ELF2, ZNF229, PRKCQ, PIP5K1B, SCAF8

Low expression (250):
GUK1, PIAS4, CARD19, CDRT15L2, DBI, KIF3B, PRPSAP1, GLTP, PKM, PSMA7, ARF5, OAZ2, CREBBP, AP1S1, KRT10, TMEM134, SNF8, AMZ2, MRPL55, POMGNT1, DHH, CCL27, VGLL4, ANKRD40, CANT1,
MST1L, UQCRQ, FBXO21, BLOC1S1, CETN2, SLC35B1, TRIM4, GDI1, ADAT1, FAHD2A, RELL1, IL17F, PCNX2, TTC39C, MANBAL, PREB, RAB5C, ENDOV, DCUN1D3, RNF213, GNB5, IFT22, SLC12A2, COPS8, SCMH1,
NABP2, LOC100133039, C22orf23, MORN1, NOL3, PTPDC1, NCK2, DOCK7, OTUD1, PCNX1, CRELD2, CEP170B, LRRC23, CCNQ, CIAO2B, PPDPF, OST4, ARHGEF4, CDC25B, SPATA20, HRAS, TMSB10, ABHD17C, COA3, INF2,
ADRM1, SNAPIN, DYNLL1, TPI1, EXOC7, TAOK2, ATP2A2, BCL7C, SH3TC1, UBE2H, KANSL1-AS1, MRPL27, CLIP1, SSH1, NDUFS5, SEC61G, HSF4, COPS7A, PEF1, LMTK3, PGM1, FOXM1, LPCAT1, YKT6, SNX27,
LGALSL, IDH3G, POFUT1, FRS2, PHKG1, TRIM47, DPM3, HDHD5, MRPL53, ITGB1BP1, PLXNB1, DAD1, TXNRD3, ZC3H7B, FAAP20, MPRIP, BCAP31, ROMO1, RPTOR, ORMDL2, TSLIG1, TSLIG3C, DCTN1, NDUFB2, CCSER2,
MSRB2, FAM50A, CHMP4B, KRT10-AS1, SLC25A44, MTF1, FOSL2, NIN, SLC25A39, PSMB3, EMC9, BAD, HOXB-AS3, PDK2, RTL5, RBCK1, SPRING1, CREB3, DESI2, NPLOC4, RALGPS2, TPRA1, PPP1R13B, ICMT, CMTM4,
ZCRB1, ASAP2, NUDT9, SPSB1, ABHD12, MTLN, LOC100132735, COPS9, RCAN3, RNF187, RAB22A, ALDH3A2, PRNP, ERICH3, C5orf46, MRPS7, FABP4, C1orf122, SSC4D, NUDT14, ATG16L1, WDR45B, JOSD2, MAFK, TIGAR,
SLC44A1, PRKAR1A, CA9, MTCP1, TLR9, CD2BP2, KCNG2, CAPRIN2, MAN1A2, WDR54, SLC61A1, PHYH, LOC100506172, APPL2, PEX10, NINJ1, SCAMP3, MSTN, ARL2BP, LIG3, PSMD2, SLC2A4RG, CHLSN, APBB2, BEND5,
CROCCP3, DYNLRB1, FAM168B, AURKAIP1, DYNLL2, ZGPAT, ANAPC11, TRIO, SLCO1B1, TTC9B, TBC1D16, MED31, ENGASE, CGRRF1, YTHDF1, RIC8A, ZBTB8A, REG3A, PYGB, SLC27A4, CLTB, NFE2L1, RAC1, SCAPER, PLXNB2,
ARF3, ARHGEF11, CCNO, MEX3D, ADCY9, COX14, VCP, IMPA2, PITPNC1, SAT2, MPZL1, CKAP4, TMEM106C, DLGAP4, TPRG1, DMXL2, UBXN11, ASPA, ZCCHC17, REG1B, VMO1, SEC61B, TULP3, MYBL1, GPSM2
